Organism: Drosophila melanogaster
Source: Alliance of Genome Resources disease annotations
Evidence codes: IEA electronic annotation

Associated genes (1):
- SMC3 (Structural maintenance of chromosomes 3): implicated, CEA (P{TRiP.HMC05010}unspecified) PMID:37036413 | implicated via orthology, IEA based on SMC3 (Hsa), Smc3 (Mmu)

Disease: Cornelia de Lange syndrome 3
A Cornelia de Lange syndrome that has material basis in heterozygous mutation in the SMC3 gene on chromosome 10q25.2.
Identifier: DOID:0080507
Synonyms: CDLS3; Cornelia De Lange syndrome 3 with or without midline brain defects; SMC3-RELATED CONDITION
Parent terms: is a autosomal dominant disease; is a Cornelia de Lange syndrome
